Organism: Saccharomyces cerevisiae S288C
Source: Gene Ontology annotations
Aspect: biological process
Evidence codes: IEA electronic annotation; IMP mutant phenotype

Genes annotated directly (2):
- CUP1-1 (metallothionein CUP1-1): involved in, IMP PMID:3536930; IEA
- CUP1-2 (metallothionein CUP1-2): involved in, IMP PMID:3536930; IEA

GO term: detoxification of cadmium ion
Any process that reduces or removes the toxicity of cadmium ion. These may include transport of cadmium away from sensitive areas and to compartments or complexes whose purpose is sequestration of cadmium ion.
Identifier: GO:0071585
Parent terms: is a detoxification of inorganic compound; part of stress response to cadmium ion
